microRNA set: Phospholipase C-mediated cascade; FGFR2
Species: Homo sapiens
Database: miEAA, miRPathDB Reactome mature

microRNAs (6):
hsa-miR-7109-3p, hsa-miR-433-3p, hsa-miR-140-5p, hsa-miR-4643, hsa-miR-302d-5p, hsa-miR-302b-5p
